TDRD6 (Homo sapiens): relations recorded in curated interaction databases

TDRD6 interacts with BIRC3 (BioGRID) [PMID 30948266]; HDAC6 (BioGRID) [PMID 35676659]; MYH10 (IntAct/BioGRID) [PMID 30021884]; TERF1 (BioGRID) [PMID 20811636]; TERF2 (BioGRID) [PMID 20811636].